Organism: Homo sapiens
Source: Harmonizome dataset TISSUES Text-mining Tissue Protein Expression Evidence Scores
Set type: tissue
Association: protein-tissue associations from automated text-mining of biomedical literature
Measurement: association by text-mining

Genes (428):
NANOG, GATA4, BMP4, SOX2, KLF4, FUT4, NES, SOX17, SOX1, HES3, FOXA2, DAZL, STRA8, GATA6, POU5F1, ALPL, ALPG, ALPP, AFP, DPPA3, HOXB4, MYH6, TNNT2, FGF5, MYL12B,
GATA2, MEF2C, FGF2, CRIPTO, CDH5, POU5F1B, NOG, WNT3A, ISL1, MIXL1, NKX2-5, SHH, CD34, APLN, BMP2, LAMC1, TCF12, MYL2, MYF5, RUNX1, OSBPL5, PAX6, SHB, KLF1, TNNI3,
TBX5, PAX4, ZNF558, GDF9, MYOCD, DAB2, MESP1, HBA1, BMP8B, HBA2, DKK1, DPPA5, ETV2, CDH1, MYOD1, KDR, TBX3, TAL1, TEKT1, NID1, GJA1, ZFP42, CCDC141, VEGFA, TRIM14,
CTF1, STRIP2, FGF1, TTR, FOXD3, FN1, ALB, STAT3, EEF1A1P6, MNX1, CYP7A1, PLEKHH1, TIE1, ACTC1, ELOA3P, HAND1, PRDM14, L1TD1, TCF4, NKX2-2, TEX14, MYOG, TGFB1, BGLAP, KRT18,
CDX2, RNF17, WNT11, DDX4, EEF1A1, ESRRB, PAX3, ZSCAN4, RBM47, FOXN3, FGFR1, HLCS, HCN4, GDF3, FLT1, INS, SYCP3, KLHL7, CDH2, SOX9, LEFTY1, UTF1, KRT8, SPTBN5, HNF1B,
AFDN, RUNX2, PIWIL2, GFAP, ACAN, HES2, H1-4, ITGB1, SMAD5, FGF4, PPP2R3B, HELT, CER1, ACVR1, CGN, LAMB2, CYB561, SH2D2A, CDH11, SLAIN1, RBPMS2, ASMTL, POMGNT1, NPPA, MAP2,
ALPK3, ULK3, MSX1, OLIG2, GRSF1, HEY2, NME7, MRAP, MYF6, SFTPC, CD302, DUX4L6, SLC2A2, PAX2, ZNF84, THPO, CD44, CDK2AP2, ZMIZ1, MAGEA8, DUX4L8, DISP1, IHH, ECSIT, NOX4,
CGNL1, TRIM61, KHDC3L, CDX4, TH, PHF21A, USP3, SERPINI1, UBE2Q1, GLI1, SHOX2, SPTA1, GRM4, HBZ, ECEL1, EOMES, PRDM6, ASCL1, DIDO1, COPG2, SALL1, PINX1, NODAL, PODXL, H1-3,
LMX1A, CD9, TERT, SMAD2, PGK1, DNMT3B, PELO, VWF, PHF19, HES4, RYR2, GCG, HIF1A, ACTB, MYH11, LHX2, JPH1, TLE5, ZP2, FGF8, TBX2, ITGA6, H1-2, ACTG1, RAB33A,
TGFB3, CHST7, ZP4, NME6, NEK7, THY1, FIGLA, IBSP, ONECUT1, SOX6, PIAS2, YAF2, PRDM1, LCLAT1, ERAP1, PDX1, PTPN11, DLK1, TBX20, PPRC1, TAGLN, NEFL, IGF2, AIFM1, NEK3,
SRY, NECTIN1, EPOR, PROM1, PDGFRA, PATZ1, SYP, HSBP1, TEAD3, CLDN6, SP7, CBX1, ACVR2A, PIK3R1, HNF4A, CELA3A, RBFOX3, ESAM, BPTF, ATP10A, STAG3, NKX2-1, KDM6B, NEFM, HOXB5,
SLC6A18, MECOM, ZIC5, U2AF1, DAG1, NKX1-1, KLF10, LHX1, LEFTY2, MCAM, LYVE1, PROX1, ELF5, NAP1L4, FLT3, DUSP9, TF, HES6, LMO2, PDGFRB, H1-8, TJP2, OTX2, PPARG, NOTCH1,
PHF8, SALL4, NFATC2IP, ITGA2B, EMILIN2, NEUROD1, DPPA4, DLL1, METRN, POU4F3, GATA1, FRAT2, MIR186, RBM14, DOK4, KLF2, MYBPH, SMARCD3, FOXF1, PES1, CNMD, FEV, RSU1, NEUROG3, PTCH1,
WNT5A, SSX2IP, TSHR, ZP1, TTN, COL18A1, MED28, GLB1, MSMO1, MAGEB2, GATA5, MGST1, ZFPM2, HBE1, EBF1, MPL, H3-7, SEPHS1, RYBP, TDRD1, EMC10, H3-3A, FGFR2, H3-3B, TCF7L1,
PRC1, ERAS, RGS18, BUB1, CTBS, KDM5B, GRM5, MATN1, SRC, JPH2, FGF10, HMX1, MBNL2, TET2, EMP3, PAK6, NFATC1, KRT14, CDC42, GBX2, MYH8, GATA3, MIR210, SRF, KLF13,
COL4A1, INSL4, NCAM1, SLC2A14, EYA1, SENP6, ITGB3, SOX5, PEG10, POFUT1, RHOU, GJC1, FHL2, RBPJL, FOXJ2, AKAP3, VEGFC, PDIA3, LUZP6, NDN, KITLG, MAGED1, NANOS1, BMP7, GCNT2,
NEUROG2, JARID2, JAG1, SOX4, SEBOX, TDO2, DNMT3A, PIGA, ST8SIA1, EMP1, PTF1A, PF4, PTPN9, MIOX, HEY1, PDGFC, TAPBP, PDGFB, YBX2, LAMB1, MEOX1, ITGA8, TJP1, CDH16, HBD,
FNDC5, IL6, TRDN

Gene list: embryoid body
Embryoid bodies are structures resembling embryos, occurring in several types of germ cell tumors. (BRENDA Tissue and Enzyme Source Ontology, BTO_0001718)
